# high-density lipoprotein particle clearance

Organism: Macaca mulatta
Source: Gene Ontology annotations
Aspect: biological process
Evidence codes: IBA biological aspect of ancestor; IEA electronic annotation

The process in which a high-density lipoprotein particle is removed from the blood via receptor-mediated endocytosis and its constituent parts degraded.

Genes annotated directly (2):
- APOC2 (apolipoprotein C2): involved in, IBA
- APOM (apolipoprotein M): involved in, IBA; IEA

Genes annotated directly: involved in, IEA (4):
- APOA2 (apolipoprotein A2)
- APOE (apolipoprotein E)
- LDLR (low density lipoprotein receptor)
- SCARB1 (scavenger receptor class B member 1)

Identifier: GO:0034384
Synonyms: HDL clearance
Parent terms: is a plasma lipoprotein particle clearance
